GDP-mannose 4,6-dehydratase activity
Arabidopsis thaliana, Gene Ontology annotations

Catalysis of the reaction: GDP-alpha-D-mannose = GDP-4-dehydro-6-deoxy-alpha-D-mannose + H2O.

Identifier: GO:0008446
Parent terms: is a hydro-lyase activity
Aspect: molecular function
Evidence codes: IBA biological aspect of ancestor; IDA direct assay; IEA electronic annotation; ISS sequence or structural similarity

Genes annotated directly (2):
- GMD1 (GDP-D-mannose 4,6-dehydratase 1): enables, IEA; IBA
- MUR1 (NAD(P)-binding Rossmann-fold superfamily protein): enables, IDA PMID:9050909; IEA; IBA; ISS PMID:9050909
